Organism: Mus musculus (genes given as human orthologs)
Source: Harmonizome dataset MPO Gene-Phenotype Associations
Set type: phenotype
Association: gene-phenotype associations from phenotyping studies of knockout mice
Measurement: association by various assays depending on phenotype

Genes (28):
ABCB4, ADM, CCR2, CTNNB1, CXCL12, FAIM, FES, FGA, FKBP1A, GYS1, IKBKB, IKBKG, KRT8, LIF, LMF1, MAP2K4, MRTFB, NF1, PILRA, PRDX6, PTK2, RAMP2, RB1CC1, TAB2, TBK1,
TDG, TLL1, TNNT3

Gene set: liver hemorrhage
bleeding within the liver (Mammalian Phenotype Ontology, MP_0003888)
Link: http://www.informatics.jax.org/searches/Phat.cgi?id=MP:0003888
